Gene list: positive regulation of neuron migration
Species: Homo sapiens
Database: Harmonizome dataset GO Biological Process Annotations 2025
Description: Any process that activates or increases the frequency, rate or extent of neuron migration. (Gene Ontology, GO_2001224)
Link: http://amigo.geneontology.org/amigo/term/GO:2001224
Set type: biological process
Association: gene-biological process associations from curated gene annotations
Measurement: association by literature curation

Genes (12):
- ARHGEF2 (Rho/Rac guanine nucleotide exchange factor 2)
- DAB2IP (DAB2 interacting protein)
- KIF20B (kinesin family member 20B)
- MDK (midkine)
- NIPBL (NIPBL cohesin loading factor)
- NSMF (NMDA receptor synaptonuclear signaling and neuronal migration factor)
- PLAA (phospholipase A2 activating protein)
- RAPGEF2 (Rap guanine nucleotide exchange factor 2)
- SEMA6A (semaphorin 6A)
- SHTN1 (shootin 1)
- SRGAP2C (SLIT-ROBO Rho GTPase activating protein 2C)
- ZNF609 (zinc finger protein 609)
